Gene list: Vibratory Urticaria
Species: Homo sapiens
Database: Harmonizome dataset DisGeNET Gene-Disease Associations
Link: https://www.disgenet.org/browser/0/1/0/C0157743
Set type: disease
Association: gene-disease associations curated from genetic association studies
Measurement: genetic association by data aggregation from genome-wide association and other genetic association studies

Genes (10):
GPR42, LPAR2, BRS3, SSTR4, ACKR3, CXCR6, ADGRE2, EDNRA, ADRA1A, ADRA2B
